# Curly Eyelashes

Organism: Homo sapiens
Source: Harmonizome dataset DisGeNET Gene-Phenotype Associations
Set type: phenotype
Association: gene-phenotype associations curated from genetic association studies
Measurement: genetic association by data aggregation from genome-wide association and other genetic association studies

Abnormally curly or curved eyelashes. (Human Phenotype Ontology, HP_0007665)

Genes (15):
DVL1, SETD5, RAD21, STAG2, NIPBL, HDAC8, ABCC9, SMC1A, WNT5A, DVL3, KCNJ8, KMT2A, SMARCA2, FZD2, SMC3

Link: https://www.disgenet.org/browser/0/1/0/C2673670
